# intestinal epithelial cell differentiation

Organism: Homo sapiens
Source: miEAA, miRPathDB GO Biological process mature

microRNAs (17):
hsa-miR-200c-3p, hsa-miR-196a-5p, hsa-miR-302d-5p, hsa-miR-302b-5p, hsa-miR-429, hsa-miR-140-5p, hsa-let-7b-5p, hsa-miR-196b-5p, hsa-miR-181a-5p, hsa-miR-199a-5p, hsa-miR-9-5p, hsa-miR-433-3p, hsa-miR-101-3p, hsa-miR-200b-3p, hsa-miR-145-5p, hsa-miR-708-5p, hsa-miR-22-3p
